FGFR3
Homo sapiens, Harmonizome dataset Kinase Library Tyrosine Kinome Atlas

fibroblast growth factor receptor 3. This gene encodes a member of the fibroblast growth factor receptor (FGFR) family, with its amino acid sequence being highly conserved between members and among divergent species. FGFR family members differ from one another in their ligand affinities and tissue distribution. A full-length representative protein would consist of an extracellular region, composed of three immunoglobulin-like domains, a single hydrophobic membrane-spanning segment and a cytoplasmic tyrosine kinase domain. The extracellular portion of the protein interacts with fibroblast growth factors, setting in motion a cascade of downstream signals, ultimately influencing mitogenesis and differentiation. This particular family member binds acidic and basic fibroblast growth hormone and plays a role in bone development and maintenance. Mutations in this gene lead to craniosynostosis and multiple types of skeletal dysplasia. Three alternatively spliced transcript variants that encode different protein isoforms have been described. [provided by RefSeq, Jul 2009] (NCBI Entrez Gene Database, 2261)

Set type: kinase
Association: substrate-kinase associations from high-thorughput and low-thoroughput phosphoproteomics data
Measurement: protein expression by mass spectrometry

Genes (100):
LRBA, SEC14L2, TRPC6, SEC14L3, ARHGEF40, KCTD12, MCC, THEMIS2, PM20D2, MUC16, SH2D1B, DLG3, SLC12A5, SLITRK6, ALOX5, TLK1, DLG2, CEP43, CEP170B, TIGIT, TRIOBP, PELP1, RCN2, MELK, KCNN1,
KTN1, LSM14B, RABL6, PPP2CA, PDCD5, CNOT9, GCSAML, EIF1B, EIF1, CBFB, SYNCRIP, TLK2, ARHGAP30, ABCC2, EML4, IRS4, IL7R, PSMB4, LURAP1L, MRPS27, GAB3, NAALADL2, GUCY1B1, MAT2A, USP31,
EPM2AIP1, N4BP3, KMT5A, NIPSNAP1, PRRC2B, PDS5B, ZNF598, IPO8, LRRK1, CENPE, LAX1, SH2D3C, HBS1L, NDUFB7, SLC7A6, STARD13, RNF2, MAGED2, COPB2, NKD2, KRT19, FCHO1, PPBP, POLR2E, FAM107B,
MCEMP1, IPO9, NOX5, FGFR2, FHIT, ARHGEF16, CADM1, CHAF1B, CEP68, SIPA1L1, SH2D4A, MARVELD3, NYAP2, TRIP11, FDFT1, JAK1, ARID4B, NIBAN1, GOLM1, HCST, ESYT2, GCSAM, IKZF3, GPATCH11, MYL12B
